Organism: Mus musculus
Source: Enrichr library TargetScan microRNA 2017
Set type: predicted targets of a microRNA
Resource: http://www.targetscan.org/

Genes (1939):
Cd320 Elavl1 Scrt1 Caprin2 Agfg2 KIAA1147 Tmed7 Kif6 Tent4a Ftsj1 Zfp740 Opalin Fcrl5 Lamtor2 Prkca Entpd4 Notch1 Man1a2 Tm9sf4 Fnip2 St3gal4 P2ry13 Clasp1 Mtmr10 ZNF449
Ankrd12 Fut4 ZNF80 Slc25a24 Arih1 Pdpr Hipk2 Trim62 Gnl1 Fam13a Alpk3 Lmln Mmp16 Myo1d Pomt2 Mier1 Appbp2 Hyou1 Magea5 HHLA2 Rab15 Acvr1 Btbd7 Eps15 Hspd1
Dhrs7c Nbr1 Awat1 Dsc1 Rcan1 Zfp341 Nostrin Parn Vps28 Htt Snrk Nkd1 Ip6k2 Mtmr9 Ptgr3 Scn4b Tmem140 Mtmr11 Trim40 Samd5 Mdc1 Samd10 Zbtb24 Ndufb8 Zcchc12 E2f6
Ncald Acvrl1 Eda2r Ncdn Dicer1 Krt81 Cdc27 Osbpl2 Rab1a Btg2 Uhmk1 Epha4 Cables1 Clec4g Igfbp3 Mnx1 Slc25a43 Jmy Elmod2 Ube2f N4bp2 Myo5a Ppp2r5a Lars1 Hdac9
Zcchc14 KIAA0368 Cmtm6 Syt16 Inka2 Klhl18 Tcf21 Ppbp Trarg1 Nrsn1 Stk40 Sack1a Srxn1 Foxo4 Opa3 Zxda Glul Ppp1r12b Tgfa Etnk2 Cspg4 Wasf2 Foxp3 Cd47 Clip2
Socs5 Smyd1 Slc38a12 Ebf1 Tnks2 Fbxl20 Fam89a Galnt17 Strn4 Nr3c1 Muc17 Cldn4 Proc Map3k2 Slc38a5 Fam117a Fgf15 Pcdh11x Tmem81 C9ORF40 Uhrf1 Dnah5 Cend1 Rtf1 Cpt1a
Tom1l1 KIAA1324 Zfp263 Caap1 Slc17a8 Hspg2 Cdsn Faxc Cab39l Pign Mims1 Gpr171 Nde1 Pygo2 KIAA0825 Cnot6l Cog3 Tigd3 Gata4 Nfatc4 Ccdc92 Sec22c Cimap1c Mrps23 Sema3a
Rtbdn Tnrc6c Cd274 Osbpl6 Phactr2 Mob3c Myt1l Esrp2 Trp53inp2 Mmp19 Klf12 Nsun2 Tmem123 Dipk1a Fto Supt16 Dhx38 Dis3 Zfyve21 Zfp445 Tmtc2 Fktn Ydjc Synj1 Hycc2
Pdgfrb Srpk1 Rpe Cops8 SLC35E2B Dync2li1 Rrm1 Stat6 Dclk1 Fut8 Tesk2 L2hgdh Arhgap24 Usp8 Hectd2 Ogdh Stmn2 FCGR3B Ralgapa1 Dhrs11 Xylt1 Rab3b C2ORF71 Fgf11 Rtl5
Mbnl3 Hoxb9 Prmt3 Chrm5 Camk2d Pdcd6ip POC1B-GALNT4 Lpin2 Atp1a2 Acp1 ZNF169 Itpkb Maea Fam8a1 Smg5 Wiz Cttnbp2nl Rab11a Pkp1 Rab8b Trpc6 Pcdh18 Chst11 Mtus1 Naa15
Mycbp2 Pabpc1 Epha10 Adcy9 Cfap77 Grik3 Fam221b Ncs1 Slc4a4 Pisd Zdhhc3 Acox1 Nt5c1b Marchf8 Atp2b3 Cask Htra3 Naa40 Osmr Haus6 Kdm2a Dnajc27 Pmp2 Lysmd4 Dcaf17
Ddi1 Tln2 Ablim2 Sh3bgrl Atg5 Krtap24-1 Rai14 Slc72a1 Fam222a Zswim7 Alg10 Bccip Ppp1r42 Snx29 Sec63 Zdhhc17 Xrra1 Mkln1 Cbl C9ORF47 Tc2n Sugt1 B3galt2 Serinc5 St6gal2
L1cam Secisbp2 Cd5 Ncoa1 Plekhg6 Slc39a9 Ubqln2 Usp28 Pank1 Smim19 Zbtb22 Mrpl44 Col6a3 Mxd1 Dnal1 Sf3b3 Mylk3 Fyco1 Tmem141 Cd69 Nuak2 Cycs Scrt2 Gria1 Fgfr2
Med4 KRTAP9-9 Dydc2 Fzd3 Adam28 Gucy1a1 Phox2a Ell Eea1 Msn Rsf1 Slc35e2 Nrp1 Qtman Sh2d4a Lratd2 Cd109 CYP4F22 Lcp1 Tox4 Vit Tpd52l2 Arl15 Kalrn Armc8 Sema3c
Igfbp5 Lrrc8d Cygb Agk Sh3tc2 Epg5 Anapc1 Pigm Pard6g Fsd1l Gpatch8 Papolb Ndufaf5 Slc2a10 Gpa33 Ninl Lif Lifr C4ORF19 Inpp5a Sec22a Dnajc18 Zc2hc1a Vps13c Snx18 Suv39h1
Vma22 Entpd1 Myh14 Dcp2 Glyr1 Mllt1 Ube2d4 Mcur1 Kpna6 Mars2 Actr8 Ears2 Actl6a Tbc1d22a Chd3 Copz1 Sigmar1 KRTAP9-4 Dlx3 Hephl1 Akap10 Zscan12 Wdfy2 Rubcnl Cacna1c
TIGD6 Lta Mief2 Serinc2 Cd226 Osbpl7 Rrm2b Cdh12 Ccdc6 Bfar Cnnm4 Sel1l Pi4kb Rab3a Arvcf Dst Tnfaip1 Smpdl3b Sdc1 Catsperz 4833439L19Rik Acadsb Cpd Sstr2 Edn3
Kcnk15 Pcyt1b Prkag3 Fem1a Fbxo45 Tmtc1 Pds5a Inpp5k Pdk1 Mapk6 Far1 Phf21b Fgf5 Fbxo11 Dgcr6 Myo10 STON1-GTF2A1L Emsy Fndc7 Sp1 Tgds B4galt2 Lpgat1 Gldn Hoxb6
Stk26 Trim15 Tmem242 Mettl9 Ptpn3 ZNF606 St8sia4 Zfp512 Trpc4ap Chd5 Gfra1 Brcc3 Purb Brf2 Grin2a Dmrt1 Rab12 Trim21 C9ORF3 Robo2 Galnt6 Mtap Rnf180 Cyb561d1 Ppargc1a
Cmtm4 Sidt1 Numb Sdc4 Adamts18 Prkdc Snx20 Jmjd6 Sox9 Masp1 Lrrc15 Vdr Rtl6 Tmem132b Akap13 Zbtb44 Zeb1 Trim59 Hpcal4 Ndfip2 Gpr107 Oit3 Nkain2 C18ORF25 Mtcl3
Creld1 Kpna4 Ccer1 Spock1 Ms4a1 Pml Rp1l1 Fbxw7 Ptgs1 Magt1 Cidec Tet1 Aldh1a2 Pla2g4d Tmem54 Aldh18a1 Cntnap2 Zkscan1 Pbx1 Als2 Prmt8 Pten Lasp1 Kif5b Sfmbt2
Bmp3 Jakmip3 Coro1c Sost Polr1f Sh3pxd2a Pnkd Urm1 Fcer1a Bora Fosl2 Foxk1 B3gnt8 Il31ra Dennd3 Septin10 Gad1 Txnl4b Odf2 Rhot1 Col19a1 Col6a6 Brwd1 Zfp521 C15ORF41
Smcr8 Nhs Eny2 Srd5a3 Sgcb Csrnp2 Cpsf6 Lats1 Kdm7a Csrnp3 Lrrk1 Dgkq Rab10 Gatad2b Inpp4a Acbd5 KIAA0895 Sohlh1 Ifit2 Zfp655 Tmem47 Pum2 Slc39a11 Dpt Col4a1
Slc66a1 Cadm4 Rnmt Gid8 Cdk17 6430548M08Rik Ccdc13 Zbtb21 Olfm2 Cnst CXORF36 Stag2 Thap6 Dph3 Rassf8 Osbpl10 Plekhg7-ps1 Mxi1 Mreg Gdpd2 Nxn Atxn7 Ranbp6 Ahnak2 Stx12
Ptprd Pcgf5 Rarb Snip1 Abhd13 Flvcr2 Arid2 Rapgef3 Nrg1 Kcna7 Dpf3 Ppm1l Hif3a Rundc1 C18ORF54 Slc22a23 Dnaja2 Gramd2a Aadacl4 Celsr1 Eral1 Evi5l Fzd4 Pxmp4 Susd6
Tab1 Pkia Trim58 Trerf1 Slc29a2 Rpp14 Eda Git2 Fancb Pnpla6 Sgpl1 Ip6k3 Sumo3 Mfap5 Oprl1 Apold1 Gmpr Mtfr1l Zdhhc9 Sntb1 Ddah1 Kcnn3 Hmga2 Rcor3 Tmem106b
Pigz Tbcel Rnf41 Adra1a Tbc1d9 Tm2d1 Bach1 Lamp2 Lypd2 Scn7a Foxr2 Aass Cdh6 Cox15 Cramp1 Ppp3cb Nipa1 Aak1 Eif5a2 Clic5 Slc26a2 Ctif Cdc42 Wnt4 Setbp1
Septin3 Lsm5 Taf5l F9 Tmem250 Slc16a3 Isca2 Nipal4 Fzd6 Amotl2 Clptm1l SERPINA1 Rimkla C9ORF139 Zic4 Add2 Abcc5 Tcf19 DGCR6L Sgsm2 Csnk1d Swap70 CCDC140 Map2 Ttpal
Efnb2 Rasgrp1 CHST6 CXORF38 Dclre1c Kcne4 Sec31a Casp2 Gsdma Atm Tet2 Klhl24 Pfkfb2 Raph1 Ctsh Cdc42se1 Reps2 Mapkapk3 Zbtb8b Sh3bp5l Fbxo8 Hfe Ptk2 Ctss Rad9a
Cfap97 Mgat4a Cnbp Trabd Slc38a3 Cacna1e Foxn2 Abl2 D5Ertd579e Ralgps1 Krt80 Cacna1d Pdx1 Vax1 Nckipsd Galntl6 Usp9x Xdh Gipc3 Adarb1 Tsc22d1 Prdm12 Poldip2 Ube2d1 Sox30
Ccdc50 Nacc2 Srek1ip1 Cd93 Nat1 Hook3 Kera Angpt2 Cdh23 Pcdh1 Zfp661 Aff1 Phlda1 Aggf1 Map3k13 Tmem26 Smpd3 Smarca1 Gngt2 Slc9a4 Cdk13 Pitpnm3 Nek9 Enkur Txndc5
Wwc2 Tal2 Cab39 Mbtd1 Maz Fblim1 Pcdhb9 Arnt2 Adgra1 Wtap Evi2a Vwa1 Shroom3 Ptpro Dab2ip Zhx3 Mgme1 Ptges3 Kcnma1 Gramd4 Gabbr2 Zscan22 Scnn1a Spats2l Mpp2
Arhgap19 Zfp322a Gbx2 Nufip2 Ccdc40 Cxadr L3mbtl4 Pcdhb16 Arf6 Nipal3 Fgf1 Dctd Enox2 Maml3 Cerk Skap2 Arhgap30 Vav2 Nhlh2 Kcnv1 Mn1 Cxcl13 Vcpip1 Kcnj14 Runx1
Wnk1 C9orf72 Smc6 Fras1 Megf10 Mgarp Fzd5 Krt86 Dpep2 Sp7 Stx17 Fbp1 Xpo4 Ak5 Atp2b4 Nufip1 Slc22a1 Ptpru Kmo Traf7 Samd13 Casp3 Bcl11a Agfg1 Irs1
Nlrx1 Eeig1 E2f2 Tmprss11b Rbfox2 Usp53 Lmo4 Klhl13 Kcnab2 Rab9b Tub Sirpa Col24a1 Sugp2 Iars2 Septin6 Psme4 Cep68 Slc6a8 Slc7a2 Ugp2 Chst15 Ikbkb Mpdu1 Jun
Mbl2 Kcnh8 Utp25 Satb2 Xrcc4 Rspo3 Bcl2l15 Cnp Pdpk1 Apom Lamc1 Ube2r2 Slc30a9 Dis3l2 Trp53inp1 Vamp7 Vps26a Vma21 Desi1 Rnf4 Cplx3 Maob Abi3 Cdh8 Tmem170b
Lrp2bp Kif16b Epb41l4b Prss16 Ptpmt1 Siah3 Prrg1 Zfp128 Ccne2 Med13 Htr4 Golga1 Fnbp4 Pigk Epm2a Btrc Syt9 Cd3e Slc16a10 Zfp592 C3ORF70 Fmo1 Klf10 Hipk1 Vamp3
Mga Cnot11 Zbtb7c St8sia1 Vamp1 Fbxo28 Psapl1 C5ORF63 Slc26a3 Adprs Runx3 St8sia2 Dmbx1 Msl1 Ythdc1 N4bp2l1 Rora Syngr1 Bloc1s6 Dhdds Mfsd1 Klf13 Marchf5 Sec14l5 Mfap3
Glis3 Wdr77 Jade3 Gfra4 Eif2s2 Gtf2ird2 Tbx5 Nktr Scara5 C16ORF52 PQLC2L Plcb1 Rgs16 Stam2 Sema4d Capza1 Mfhas1 Thy1 Foxo3 Qdpr Nfasc Imp3 Zfp82 Lpcat1 Adamts2
NOTCH2NL Sbno2 ZNF226 Hs6st3 Vipr1 Prdm4 CYP2J2 Grin2b Pid1 Nedd4l Sh3bp1 Emp3 Erc1 Cux1 Nsd2 Dcx Srgap1 Asph Gdpd5 Usp11 Notch2 Fn1 Amer2 Zxdc Shc3
Irs2 Kif3a Cdkn1a Vtcn1 Clmn Rnf169 Vps13b Sumo2 Zdhhc21 Epb41l1 Rrp7a Bcl2 C19ORF38 Pura Fstl1 Med12 Ric8b Plg Gpr137c Zc3h15 Strbp Fbxl14 Mblac2 Reg3a Rasgrf1
Fam169a Lrrc58 Arhgef18 Slc24a2 Insyn2b Ntrk2 Xpo1 Cdk5r1 Gas7 Clip1 Kirrel3 Cpsf7 Ddx52 Mef2a Cog5 Naa16 C17ORF82 Elovl5 Tle3 Otx2 Hoxa7 Smoc2 Lonrf2 Sap30 Spred1
Pdcd1lg2 Il4ra Phip Cib2 Dand5 Abcb5 Ocln Ube2j1 Rad23b Arhgef5 Unc13d Tsc1 Zscan5b Gsap Pex16 ZNF483 Strip2 Sult1e1 Chchd7 Igsf1 Gpr3 Snx32 Nxf1 Neurl1a Dsg3
Zdhhc15 Cdk19 S100pbp Fmn2 Lzts1 Pitpna Erlin1 Oasl2 Brd4 Mettl16 Eid2b Heph Caln1 Birc6 Asb7 Ift80 Lpp Syt2 C7ORF49 Lmod3 Gzf1 Tmem232 Hsd3b7 Mapkbp1 Brip1
Wbp1 Rasa4 Pak1 Mcph1 Foxn3 Mapt Astn2 Iqsec3 Gabrg1 Chrnb2 Fxyd4 Gpihbp1 Slc35f1 Nr2c2 Gripap1 Six3 Tmem260 Rps11 Gpat4 Bean1 Tmem108 Serpind1 Eri2 Bcl2l2 Mocs1
Stk32b Mdga2 Rims1 Fam219b Plekha2 Ampd3 Ankrd33b Abcf1 Slc8a1 Mtss2 Susd2 Baiap3 Rela Cnksr2 Cyria Nras Fam234b Cadm2 H6pd Lhx4 Ifrd2 C3ORF58 Fmnl3 Sec62 Dtx3l
Fcrla Tmem53 Timp3 Lgsn Map3k6 Ccdc170 Rab37 Adora2a Rapgef2 Serpinb5 Itm2b Abhd12 Nanos1 Pla2g12b Cdon Srsf10 Gnb4 Adcyap1r1 Tmem116 Aga She Pabir3 Gtf3c2 Bag2 Natd1
Mecr Tshz2 Spock2 Agps C15ORF61 Kcnj2 Rapgef5 Cby1 Ndufs3 Pdyn Cdk6 Tnn Cldn18 Fignl2 Caprin1 Trmt61a Lrrc2 Anxa10 Zfx Rnf20 Tpd52 Bcat1 Lhx1 Ergic2 Neto2
Tmem236 Cyth1 Snx30 Slc25a4 Tprg1l Ankrd34c Slc5a3 Abca1 Krt222 Zc3h12c Stmn3 Gpr158 Rab27b Chchd5 Bclaf3 Afg2a Adamts15 Hoxa11 Btbd9 Clec16a Kansl1l Ccnjl Zfp407 Chrna3 Spry3
Ubr7 Fosl1 Sms Kif5c Larp4b Cbln3 Atxn7l1 Pip4k2c C2ORF54 Rnf11 Pla2g15 Esr1 Synj2 Cgnl1 Stxbp5 Tnks Trhde Engase Amer1 Acap2 Cc2d2b Cdt1 Ihh Lgals8 F11r
Ttbk1 Dcp1a Slc52a3 Piga Bnc2 Armc1 Arl3 Rax Cggbp1 Ppp2r5b Sspn F5 Fyttd1 Icos Btbd1 Ammecr1l Fam167a Kmt2d Atp1b2 Tnfrsf19 Srcin1 Septin5 Lin52 Fhl3 Ralgps2
Mcts1 Clcn4 Ubfd1 Mitf Mink1 Prr15l Galnt4 Lrrc59 Cnksr3 Arid5b Mapk1 Dstyk Tigit Nell2 Dlgap1 C11ORF98 Slc38a1 Hey1 Lrba Tlr2 Gpatch2 Tnfsf11 Sft2d2 Fam114a1 Zfp24
Hoxb4 Sntb2 Zfand3 Cep85 Fnbp1 Sfxn3 Kcnq3 Dtna Dok3 Osbpl1a Trim14 Sclt1 Rab11fip2 Hjv Cachd1 Pcdh15 Pnrc1 Slc17a5 C8ORF86 Lman1 Prdx6 Tsen15 Rbm41 Hoxd13 Adrb1
Fermt1 Zfp106 Creb1 Mysm1 Tex101 Rchy1 Chrnb3 Kcna1 Lurap1 Sos1 Suco HSPA6 Mylip Slc5a7 Gdap1l1 Tanc2 Kcnc3 Tet3 Mal Trp53i11 Il17ra Tusc2 Nkiras2 Tenm1 Vps54
Cd2ap Wbp2nl Cybb Itga6 Aldh6a1 Gabrb3 Lnp1 Glg1 C1ORF216 Itk Rc3h1 Raver2 Dok6 Cd83 Zfp385a ZNF572 Glyat Kctd7 Lrrc31 Stx6 Dpcd Tafa1 Tmem184a Lrig1 Kcnk3
Fan1 Tcea1 Ptp4a2 Myod1 Clec1a Itih6 Ift46 Dusp8 Calhm2 Zbed4 Numa1 Cyp2u1 Gpr153 Arl4a Dcaf8 Wdr59 Abtb3 Ilf3 Nid1 Zfp664 Shisa6 Elmod1 Nab1 Gsg1 Synm
Pkhd1 Lgalsl Dyrk2 Agtrap Arpc5l Tnrc6b KIAA1211 Sap30l Ppm1h Vps26b Eif3a Iqch C12ORF43 Xpr1 Mecp2 Sh3pxd2b Cyb5d1 KIAA0754 Agap1 Aifm2 Ccar2 Dph6 Slc25a30 Lrrc32 Tmem167
Arhgap32 Elavl3 Ngdn Tmed5 Col23a1 Glp1r ZNF471 Tek Fxyd3 Arx Rft1 Slc38a4 Pgr Fbxo10 Timm22 Ddx20 Alg13 Csn1s1 Trappc8 Kctd2 Setd1b Zbtb42 Smc1a Coro2a Auts2
Psd3 St6galnac2 Zbtb4 Plxna2 Vldlr Hspa1b Rhobtb3 Slc12a1 Clhc1 Skil Orc6 Ahrr Megf11 Sec22b Col4a6 Arnt Plppr2 Il5ra Tasp1 Socs4 Itih5 Nfib Slc30a2 Oxsr1 Limd2
Lin28a Il22ra2 Wdr44 Atrx PCDH11Y C3ORF33 Glra2 Rnf39 Gpsm1 Snn Erp27 GTF2IRD2B Slc31a1 Tmem201 Eaf1 Pknox1 Mbnl1 Frem1 Ercc4 Plpp6 Nipsnap1 Gm14569 Pikfyve Gpld1 Hapln4
Pgbd5 Pls3 Mre11a Arhgef10l Slc39a1 Rtp1 Slc1a3 Bptf Kcmf1 Tmem203 Rngtt Ina Pdzd4 Fcgr4 Pabir1 Slc6a19 Pgf Ptgfr Dnajb1 Zfp652 Zfp618 Crnkl1 Erln Efr3b Lsm4 Nhlrc2
Aspa Ppp4r4 Nf2 Tulp4 Batf3 Snx27 Cdc42ep4 Nab2 Kbtbd11 Cdr1 Psme3ip1 Tbx15 C5ORF24 Snx4 Egr2 Bmp8a Itch Apbb2 Ino80d Cps1 Kbtbd8 Klhdc8b Hgf Prxl2b Prdm15
Itgax Slc41a1 Babam2 Apba2 Unc13c Sbk1 Chd2 Gatad2a Pigh Klhl23 Teddm1a Exph5 Strn Ckap4 CCDC169-SOHLH2 Nfia Ccdc93 Rnf185 Bpifb4 Gnb1l Dlg3 Ptpn9 Krt76 Zmat4 Slc16a14
Mgrn1 Neto1 Atp8b1 Napb Antxr2 Frem2 Ptprq Prr5l Ccdc184 Phf8 Kctd15 Lrp4 Myof Plcxd3 Nedd4 Nus1 Gdf10 Sox14 Rgr Chm Sin3a Ppp1r16b Gspt1 Phf24 Pgap1
Med13l Pkd2 Hcn4 Piwil1 Ahi1 Trim66 Shoc2 Kat8 Chtf8 Pip4k2a Zfp516 Htr3a Bicd2 Bpnt2 Tmem221 Gtpbp8 Lypla1 Entpd2 Kank4 Hnf1b Marchf3 Neurl1b Trnau1ap Kbtbd12 Fam117b
Rbbp4 Mxra8 Sh2b3 Cpsf4 2900026A02Rik Amd1 Pax7 Vkorc1 Slc11a1 Rab31 Tollip Slc1a2 Saxo2 Cacnb1 Slc35d1 Kcnc1 Tox Wt1 Otud7b Pfkfb4 Mindy1 Syt1 Stim1 Hyal1 Hif1an
Dcun1d5 Rassf2 Uxs1 Ankrd44 ZNF135 Ric3 Atg13 Ptar1 Pld2 Mcmbp Tecpr2 Hepacam Dnmt3l C6ORF223 Tgoln2 Dusp19 Rprd1a Blmh Utp3 Mex3a Dagla Fut1 Smo Sike1 Podxl
Sall2 Sohlh2 Xpnpep3 Anks3 Elk4 Rab22a KIAA0408 Ube2n Bbs1 Wdr7 Kitl Chek1 Dlgap2 Trmt9b Fam217b Pdk4 Hapln1 Prpsap2 Sox7 Bmpr1b Ndufaf4 Gng10 Usf3 Atxn1l Tnfrsf21
Ubox5 Cbx5 Spag9 Rab34 Tiparp Ift70b Cpeb2 Rpf1 Flrt2 Ubxn4 Flg2 Ferry3 Pitrm1 Klf8 Zfp3 Rnf7 Ksr2 Igf1 Nebl Dyrk1a Iqsec1 Il16 Hectd4 Arrb1 Flt1
Rcor1 Gpr156 Ppp1r3a Megf9 Nhej1 SPATA8 Acvr1c Atp8b4 Nxph2 Tbl1x Acsl6 Pak6 Kif3b PRR23B Slc19a1 Asb4 Pex26 Rsad2 Zfp41 Lnpk Hnrnpr Ctse Zfp697 P2rx1 Ccdc3
Kif2a Sh3bp2 Sar1a Wdr36 Ubl4b Slc9a2 Frmpd2 Ptafr Ncbp1 Vps37c Ypel2 Fchsd2 Dmwd Mfsd6 Wipf1 Senp7 Zfp28 Dgat2 Fads3 Ttc13 Fam199x Matcap1 SNHG28 Syn1 Atp11a
Atoh8 Btf3l4 Henmt1 Plaat3 Atf7 Dennd1b Trak1 Pglyrp4 Tor1aip2 Slc41a2 Bend3 Abca5 Rexo4 Mat2a Pcsk7 Mbtps2 Palm Serpinh1 Mbp Apba1 Lats2 Rnf222 Agpat4 Ints6 Nav1
Brd3 Stard8 Prima1 Arpin Tph2 Srgap3 Angptl1 DNAJC25-GNG10 Stat5a Srf Xiap Cdc123 Pelo Stx16 Micu3 Zfp365 Dll1 Ngb Klkb1 Cdhr1 Scai Nmt2 Pax8 Otud3 Rab5b
Kras Slu7 Tmem19 Zc3h4 Ednra E2f5 Tcerg1l Crisp2 Camsap1 Cplx1 Arl8a Il1rap Desi2 Galnt10 Usp54 Ube2ql1 Mycl Ncbp3 Nicn1 Lonp2 Slc20a2 Mcam Clp1 Pank4 Mcat
Nuak1 Zpld1 Spata6 Dpy19l3 Cnr1 KIAA0040 Sema5a Ppm1b Nploc4 Nxph3 Gramd1c Slc2a13 Gjb4 Glyatl3 Prkaa2 Tshr Mid2 Grk2 Nxpe3 Fut9 C16ORF92 Cd300lg Rps6ka3 Calu Cd59a
Oxgr1 Zfp771 Hyal3 Ttc28 Sorcs1 Mfsd8 Obi1 Tfec Ctns Ints4 Tgif2 Ltbp2 Usp27x Mvb12b Mms22l Usp4 Scml4 Bmf Ano4 Cdc42ep2 Cntf Cbfb Cimap1d Ebf3 Rbm45
Unc80 Ubiad1 Ptgis Camkv Hccs Pcnp Hc Gpr88 Ifnlr1 Cacnb2 Cnppd1 Igf1r Mob1b KIAA1522 Ppp1r3b C5ORF22 Traf6 Maml2 Pax6 Fam78a Rbbp9 Lrrc8b Boll Lrrfip1 Rad51d
Usp46 ZNF25 Slc4a7 Tfam Hrc Adgrg1 Ttbk2 Meaf6 Tmem35a Sdcbp

Set: mmu-miR-1929
